Phenotype: mesothoracic tarsal segment 3
Species: Drosophila melanogaster
Database: FlyBase phenotype annotations (phenotypic class, or the anatomical structure affected)
Description: Third tarsal segment of the mesothoracic leg. Proximally it articulates with the tarsal segment 2, and distally with the fourth tarsal segment.
Identifier: FBbt:00004694
Synonyms: T2 tarsal segment 3
Parent terms: is a tarsal segment 3; is a mesothoracic tarsal segment

Genes whose perturbation gives this phenotype (4):
- bab1 (bric a brac 1): bab1<PR10> PMID:7910551; bab1<PR24> PMID:7910551
- dac (dachshund): dac<3> PMID:7821215; dac<1> PMID:7821215
- ex (expanded): ex<e1> PMID:8269855
- Poxn (Pox neuro): Poxn<70> PMID:11277402
